# mitochondrial calcium ion transmembrane transport

Organism: Sus scrofa
Source: Gene Ontology annotations
Aspect: biological process
Evidence codes: IBA biological aspect of ancestor; IEA electronic annotation

The process in which a calcium ion (Ca2+) is transported across a mitochondrial membrane, into or out of the mitochondrion.

Genes annotated directly (3):
- LETM1 (leucine zipper and EF-hand containing transmembrane protein 1): involved in, IBA; IEA
- LETM2 (leucine zipper and EF-hand containing transmembrane protein 2): involved in, IBA
- SLC25A23 (solute carrier family 25 member 23): involved in, IBA; IEA

Genes annotated directly: involved in, IEA (9):
- MCUR1 (mitochondrial calcium uniporter regulator 1)
- MICU3 (mitochondrial calcium uptake family member 3)
- GHITM (growth hormone inducible transmembrane protein)
- MICU2 (mitochondrial calcium uptake 2)
- SLC8A3 (solute carrier family 8 member A3)
- SMDT1 (single-pass membrane protein with aspartate rich tail 1)
- SLC8B1 (solute carrier family 8 member B1)
- MCU (mitochondrial calcium uniporter)
- MICU1 (mitochondrial calcium uptake 1)

Further genes annotated to more specific terms (4):
MCUB, VDAC1, AFG3L2, MAIP1

Identifier: GO:0006851
Synonyms: mitochondrial calcium transport
Parent terms: is a calcium ion transmembrane transport
Child terms with annotated genes: calcium import into the mitochondrion (11); calcium export from the mitochondrion (3)
